# calcium ion export

Organism: Sus scrofa
Source: Gene Ontology annotations
Aspect: biological process
Evidence codes: IEA electronic annotation

The directed movement of calcium ion out of a cell or organelle.

Genes annotated directly (1):
- ATP2B4 (ATPase plasma membrane Ca2+ transporting 4): involved in, IEA

Identifier: GO:1901660
Parent terms: is a calcium ion transport
